thiol oxidase activity
Saccharomyces cerevisiae S288C, Gene Ontology annotations

Catalysis of the reaction: 2 R'C(R)SH + O2 = R'C(R)S-S(R)CR' + 2 H2O2.

Identifier: GO:0016972
Parent terms: is a disulfide oxidoreductase activity; is a oxidoreductase activity, acting on a sulfur group of donors, oxygen as acceptor
Child terms with annotated genes: flavin-dependent sulfhydryl oxidase activity (3)
Aspect: molecular function
Evidence codes: EXP inferred from experiment; IDA direct assay; IEA electronic annotation; IMP mutant phenotype

Genes annotated directly (4):
- MIA40 (Mia40p): enables, IDA PMID:25451030
- ERO1 (ER oxidoreductin): enables, EXP PMID:10982384; IDA PMID:16407158; EXP PMID:17448992; IEA
- ERV1 (flavin-linked sulfhydryl oxidase): enables, EXP PMID:12654008; IMP PMID:15989955; IEA
- ERV2 (flavin-linked sulfhydryl oxidase): enables, IDA PMID:11313344; IEA
